# Pleural Effusion

Organism: Homo sapiens
Source: Enrichr library GeDiPNet 2023
Set type: genes associated with a disease
Resource: http://gedipnet.bicnirrh.res.in/

Genes (58):
- AARS2 (alanyl-tRNA synthetase 2, mitochondrial)
- BCL2 (BCL2 apoptosis regulator)
- BCL6 (BCL6 transcription repressor)
- BLTP1 (bridge-like lipid transfer protein family member 1)
- BMP2 (bone morphogenetic protein 2)
- C1QA (complement C1q A chain)
- C1R (complement C1r)
- C4A (complement C4A (Chido/Rodgers blood group))
- CCBE1 (collagen and calcium binding EGF domains 1)
- CCND1 (cyclin D1)
- CCR1 (C-C motif chemokine receptor 1)
- CD46 (CD46 molecule)
- CFH (complement factor H)
- CFI (complement factor I)
- CFTR (CF transmembrane conductance regulator)
- CTRC (chymotrypsin C)
- DNAH11 (dynein axonemal heavy chain 11)
- DNASE1L3 (deoxyribonuclease 1L3)
- ERAP1 (endoplasmic reticulum aminopeptidase 1)
- FAS (Fas cell surface death receptor)
- FSHR (follicle stimulating hormone receptor)
- GPR35 (G protein-coupled receptor 35)
- HELLPAR (HELLP associated long non-coding RNA)
- HFE (homeostatic iron regulator)
- HLA-B (major histocompatibility complex, class I, B)
- HLA-DRB1 (major histocompatibility complex, class II, DR beta 1)
- IGH (immunoglobulin heavy locus)
- IL10 (interleukin 10)
- IL12A (interleukin 12A)
- IL12A-AS1 (IL12A antisense RNA 1)
- IL23R (interleukin 23 receptor)
- IL6 (interleukin 6)
- INHBA (inhibin subunit beta A)
- IRAK1 (interleukin 1 receptor associated kinase 1)
- KLRC4 (killer cell lectin like receptor C4)
- LACC1 (laccase domain multifunctional purine nucleosidase 1)
- LBR (lamin B receptor)
- MEFV (MEFV innate immunity regulator, pyrin)
- MIF (macrophage migration inhibitory factor)
- MST1 (macrophage stimulating 1)
- MYD88 (MYD88 innate immune signal transduction adaptor)
- NLRP3 (NLR family pyrin domain containing 3)
- PLVAP (plasmalemma vesicle associated protein)
- PMM2 (phosphomannomutase 2)
- PRSS1 (serine protease 1)
- PRSS2 (serine protease 2)
- PTPN11 (protein tyrosine phosphatase non-receptor type 11)
- RIT1 (Ras like without CAAX 1)
- SOX18 (SRY-box transcription factor 18)
- SPINK1 (serine peptidase inhibitor Kazal type 1)
- SPP1 (secreted phosphoprotein 1)
- STAT4 (signal transducer and activator of transcription 4)
- TAPT1 (transmembrane anterior posterior transformation 1)
- TCF4 (transcription factor 4)
- TLR4 (toll like receptor 4)
- TMEM151B (transmembrane protein 151B)
- TNF (tumor necrosis factor)
- UBAC2 (UBA domain containing 2)
